Organism: Homo sapiens
Source: Enrichr library GO Biological Process 2026
Set type: genes annotated to a Gene Ontology biological process
Resource: http://www.geneontology.org/

Genes (45):
- RUVBL1 (RuvB like AAA ATPase 1)
- YY1 (YY1 transcription factor)
- SHCBP1L (SHC binding and spindle associated 1 like)
- TFPT (TCF3 fusion partner)
- INO80B (INO80 complex subunit B)
- NSMCE2 (NSE2 SUMO ligase component of SMC5/6 complex)
- SMG5 (SMG5 nonsense mediated mRNA decay factor)
- LIG4 (DNA ligase 4)
- RUVBL2 (RuvB like AAA ATPase 2)
- SLF1 (SMC5/6 complex localization factor 1)
- NFRKB (nuclear factor related to kappaB binding protein)
- TERF2IP (TERF2 interacting protein)
- ACTL6A (actin like 6A)
- RMI2 (RecQ mediated genome instability 2)
- SETMAR (SET and mariner transposase domain methyltransferase)
- SMC5 (structural maintenance of chromosomes 5)
- MAPT (microtubule associated protein tau)
- HDAC8 (histone deacetylase 8)
- MCRS1 (microspherule protein 1)
- NSMCE1 (NSE1 component of SMC5/6 complex)
- INO80C (INO80 complex subunit C)
- XRCC5 (X-ray repair cross complementing 5)
- INO80E (INO80 complex subunit E)
- TRAPPC12 (trafficking protein particle complex subunit 12)
- SENP6 (SUMO specific peptidase 6)
- INO80D (INO80 complex subunit D)
- CENPV (centromere protein V)
- SMC6 (structural maintenance of chromosomes 6)
- LMNA (lamin A/C)
- TERF2 (telomeric repeat binding factor 2)
- SMG1 (SMG1 nonsense mediated mRNA decay associated PI3K related kinase)
- NSMCE4A (NSE4A component of SMC5/6 complex)
- RNF4 (ring finger protein 4)
- EID3 (EP300 interacting inhibitor of differentiation 3)
- ACTR8 (actin related protein 8)
- UPF1 (UPF1 RNA helicase and ATPase)
- INO80 (INO80 complex ATPase subunit)
- UCHL5 (ubiquitin C-terminal hydrolase L5)
- SMG6 (SMG6 nonsense mediated mRNA decay factor)
- SLF2 (SMC5/6 complex localization factor 2)
- YLPM1 (YLP motif containing 1)
- ACTR5 (actin related protein 5)
- NSMCE3 (NSE3 component of SMC5/6 complex)
- MYC (MYC proto-oncogene, bHLH transcription factor)
- BUB1 (BUB1 mitotic checkpoint serine/threonine kinase)

Gene list: Regulation of Chromosome Organization (GO:0033044)
